# MSappap

Organism: Caenorhabditis elegans
Source: WormBase anatomy annotations

embryonic cell

Genes expressed here (3):
- egl-18 (Putative transcription factor egl-18): WBPaper00004833
- hlh-2 (Helix-loop-helix protein hlh-2): WBPaper00002826
- elt-6 (Transcription factor elt-6): WBPaper00004833

Genes expressed here: WBPaper00040986 (15):
cdc-5L, R144.3, eef-1A.1, lin-26, myrf-2, cep-1, alr-1, zip-8, saeg-2, ceh-21, die-1, ceh-41, pal-1, rad-54.L2, C50F7.5

Identifier: WBbt:0006249
Parent terms: is a embryonic cell
